SUMO ligase activity
Arabidopsis thaliana, Gene Ontology annotations

Catalysis of the transfer of SUMO to a substrate protein via the reaction X-SUMO + S = X + S-SUMO, where X is either an E2 or E3 enzyme, the X-SUMO linkage is a thioester bond, and the S-SUMO linkage is an isopeptide bond between the C-terminal amino acid of SUMO and the epsilon-amino group of lysine residues in the substrate.

Identifier: GO:0061665
Parent terms: is a SUMO transferase activity; is a ubiquitin-like protein ligase activity
Aspect: molecular function
Evidence codes: IBA biological aspect of ancestor; IDA direct assay

Genes annotated directly (4):
- AT5G41580 (RING/U-box superfamily protein): enables, IDA PMID:25415977; IBA
- HPY2 (RING/U-box superfamily protein): enables, IBA
- SIZ1 (DNA-binding protein with MIZ/SP-RING zinc finger, PHD-finger and SAP domain-containing protein): enables, IBA
- AT1G08910 (zinc ion binding protein): enables, IDA PMID:25415977; IBA
